Organism: Homo sapiens
Source: MSigDB 2026.2.Hs, Human Phenotype Ontology

Members (6):
- CDKN1B (cyclin dependent kinase inhibitor 1B)
- CIROZ (ciliated left-right organizer protein containing ZP-N domains)
- IFNG (interferon gamma)
- MVK (mevalonate kinase)
- TSC1 (TSC complex subunit 1)
- TSC2 (TSC complex subunit 2)

Set: HP_RENAL_ANGIOMYOLIPOMA
Renal angiomyolipoma. A benign renal neoplasm composed of fat, vascular, and smooth muscle elements. [https://orcid.org/0000-0002-0736-9199]
Exact source: HP:0006772
